Organism: Homo sapiens
Source: miEAA, miRTarBase mature

microRNAs (39):
hsa-miR-92a-3p, hsa-miR-25-3p, hsa-miR-6499-3p, hsa-miR-32-5p, hsa-miR-5694, hsa-miR-6819-3p, hsa-miR-363-3p, hsa-miR-7703, hsa-miR-650, hsa-miR-3612, hsa-miR-4275, hsa-miR-663b, hsa-miR-3137, hsa-miR-6511a-5p, hsa-miR-92b-3p, hsa-miR-3136-3p, hsa-miR-1183, hsa-miR-1827, hsa-miR-1208, hsa-miR-6760-3p, hsa-miR-2467-3p, hsa-miR-1247-3p, hsa-miR-6086, hsa-miR-1910-3p, hsa-miR-7155-3p,
hsa-miR-5693, hsa-miR-4325, hsa-miR-143-5p, hsa-miR-6877-3p, hsa-miR-4257, hsa-miR-6504-3p, hsa-miR-504-3p, hsa-miR-3677-5p, hsa-miR-4537, hsa-miR-4746-3p, hsa-miR-367-3p, hsa-miR-5698, hsa-miR-1304-3p, hsa-miR-377-5p

microRNA set: TSPAN31
